Compound: Modrasone
Species: Homo sapiens
Database: DSigDB
Evidence: approved drug, PubChem bioassay activity

Targets (2):
- AR (androgen receptor): Potency 0.0403 uM; Potency 0.1442 uM; Ratio Potency (uM) 0.188658 uM
- NR3C1 (nuclear receptor subfamily 3 group C member 1): Potency 0.0204 uM; Ratio Potency (uM) 0.0228564 uM
